Macrophage, Nasal polyp
Homo sapiens, CellMarker 2.0

Cell Ontology: CL:0000235
Papers: Mechanisms and biomarkers of inflammatory endotypes in chronic rhinosinusitis without nasal polyps. The Journal of allergy and clinical immunology 2020 (PMID 33326802)
Tissue: Nasal polyp
Condition: normal

Marker genes (9):
- AIM2 (absent in melanoma 2): experiment (PMID 33326802)
- CCL2 (C-C motif chemokine ligand 2): experiment (PMID 33326802)
- CCL7 (C-C motif chemokine ligand 7): experiment (PMID 33326802)
- CCL8 (C-C motif chemokine ligand 8): experiment (PMID 33326802)
- CCR1 (C-C motif chemokine receptor 1): experiment (PMID 33326802)
- CNR2 (cannabinoid receptor 2): experiment (PMID 33326802)
- FCGR1BP (Fc gamma receptor Ib, pseudogene): experiment (PMID 33326802)
- MMP12 (matrix metallopeptidase 12): experiment (PMID 33326802)
- MPEG1 (macrophage expressed 1): experiment (PMID 33326802)
